Disease: late-onset junctional epidermolysis bullosa
Species: Homo sapiens
Database: GenCC gene-disease validity submissions
Identifier: MONDO:0019309

Genes (1):
- COL17A1 (collagen type XVII alpha 1 chain): supportive (autosomal recessive, Orphanet)
